Organism: Pseudomonas aeruginosa PAO1
Source: Gene Ontology annotations
Aspect: molecular function
Evidence codes: IEA electronic annotation

Genes annotated directly (1):
- PA2815: enables, IEA

GO term: medium-chain fatty acyl-CoA dehydrogenase activity
Catalysis of the reaction: a medium-chain 2,3-saturated fatty acyl-CoA + H+ + oxidized [electron-transfer flavoprotein] = a medium-chain trans-(2E)-enoyl-CoA + reduced [electron-transfer flavoprotein]. A medium-chain fatty acid has an aliphatic tail containing 6 to 12 carbons.
Identifier: GO:0070991
Synonyms: MCAD activity
Parent terms: is a acyl-CoA dehydrogenase activity
